mechanosensory system variant
Caenorhabditis elegans, WormBase phenotype annotations

Variations in the progression of a set of interacting or interdependent entities forming the mechanosensory system over time from an initial condition to a later condition compared to control animals. The mechanosensory system is involved in the perception of a mechanical stimuli, its conversion into a signal and the recognition and characterization of the resulting signal.

Identifier: WBPhenotype:0000653
Parent terms: is a sensory system variant

Genes whose perturbation gives this phenotype (3):
- mec-1 (BPTI/Kunitz inhibitor domain-containing protein;CRE-MEC-1 protein;Papilin): (allele) WBPaper00000932
- unc-86 (Transcription factor unc-86): (allele) WBPaper00000502
- mec-8 (RRM domain-containing protein): (allele) WBPaper00000932
